microRNA: gga-miR-1761
Species: Gallus gallus
Database: miRDB v6.0
Method: targets predicted by MirTarget, scored from 50 to 100; a score above 80 is most likely real

Predicted targets, score 80 to 90 (5):
- COLQ (collagen like tail subunit of asymmetric acetylcholinesterase)
- TBC1D9B (TBC1 domain family member 9B)
- KLHL14 (kelch like family member 14)
- MYLPF (myosin light chain, phosphorylatable, fast skeletal muscle)
- CHODL (chondrolectin)

Transcript models since retired from RefSeq, score 80 or more (1):
XM_015281819
